Organism: Homo sapiens
Source: Harmonizome dataset TargetScan Predicted Nonconserved microRNA Targets
Set type: microRNA
Association: target gene-microRNA associations predicted using nonconserved miRNA seed sequences
Measurement: association by computational motif search

Genes (309):
KDM4A, GSAP, NAP1L3, PPCS, TPM1, USP8, RIPPLY3, INSL5, FAM171B, DPH6, ACTR3B, S1PR3, APPL2, ZHX1, LINC02872, AMPH, PLRG1, ADRB2, EPPIN-WFDC6, C1orf53, AKTIP, TSEN34, JADE1, APC, AQP4,
KCNN2, FLT1, TRIM2, TSGA10, DCBLD2, BBIP1, FBXO4, ZNF230, CYP3A43, GHSR, FCGR2C, THBS4, C8orf34, RAB9B, PTP4A1, CEBPB, TFAP2B, ERCC6L2, PUS7L, GUSB, NFATC2IP, NBPF3, ANKRD46, QKI, TTL,
UQCC6, FAM114A1, RNF7, TCF21, NUCKS1, GCNT2, KNOP1, TTC14, SAMD8, INCENP, ZNF677, SLC37A1, ITPKB, TMEM196, SUCO, TMIE, C2CD2, ARTN, CP, ZNF776, ZNF460, NDUFA10, YTHDF3, MZT1, RWDD3,
AMMECR1L, LINC02874, SUGT1, ZMYM6, UGT8, SCRN3, CYP3A4, GSTT2, C7, EPYC, DENND1B, KCNG1, GSTT2B, ESM1, DNAJC18, TBX18, MCFD2, CRK, LRRFIP2, MUC15, ATP6V1C1, LRRN1, CDK17, LIMD1, SAR1A,
UBTD2, ZNF670, SLC66A1LP, PLA2R1, BCAS2, TRIM36, ACSS3, BAG4, ARL4A, HSPH1, PNO1, SKP1, MAP3K6, ZNF830, SPATA6L, QTMAN, C1QTNF3, LIMCH1, ST6GAL2, FCGR2A, SNAP23, LRCH2, MAN1A2, FAM149A, DBF4,
C5orf22, DNAH8, RARS1, GALC, AFF4, VN1R1, MIOS, DDIAS, PRAMEF20, BIRC2, LAMTOR3, MRGPRX3, YWHAH-AS1, IFNG, GLO1, COMMD10, EIF5A2, POU5F1B, HVCN1, BDH2, SLAMF1, RPS6KB1, CHAC2, AKIRIN1, EPB41L2,
UBE2D1, GON7, HEPH, MARF1, HPS3, PSIP1, LINC02877, ZBTB37, GJD3, ZNF706, KLHL18, ARHGEF7, ASB1, GNB5, HNRNPH2, ANKFY1, ARHGEF2, BRAF, TMEM25, RAB18, CD109, GALNT12, RASL11B, IYD, LIPG,
ZNF503, GMFB, LCOR, LRIT1, PGAP4, CISD2, SLC5A7, C8orf44, PLEKHA1, HEPACAM2, POFUT4, ASH2L, ATG5, MMUT, TMEM40, SEC22A, ANGPTL4, IFT57, INTS7, ZNF81, WBP2NL, CLDN10, FGL2, FOXP2, KIF14,
STYXL2, ZNF112, DSC3, INPP4A, GLYATL1, CAMKK1, THAP8, PTPRC, ALAD, DDX17, GLRX, MYB, RHOU, PEX10, DNAJA3, DAPP1, MARK3, SERPINB8, BEX4, IL33R, RARB, TCERG1, RIN2, GK, RAB21,
PER2, COQ4, EPCIP, BDP1, PWWP2A, ALPK1, WDR72, FKBP9, ARMC10, CNST, UBE3A, TIAL1, PGPEP1L, MOB1B, ASB11, DSN1, ASCC1, EIF1AX, CCNL1, POLR3A, GPRASP1, C1QL3, SNX18, ALG2, RAB40C,
KIAA0513, CDH12, MED21, KIAA1143, LZTFL1, CCDC47, PCDHB12, WNT2B, PDK4, FUCA2, TSHZ3, PCSK1, MET, MPV17L, HNRNPH1, PDE4B, HPS5, METTL4, MGAT4A, GLT1D1, C18orf63, SH3YL1, TMTC2, PPP1R3D, HK2,
TLCD5, DUSP21, THAP12, RPL36A-HNRNPH2, SLC13A1, TSLP, TMEM220, SPTSSA, TMEM38B, PIGH, COL4A6, PTX3, ID4, CD24, DLX2, KIAA1191, PRKAR2B, GTF3C4, RASA4, CEP85L, HPSE, SH2B3, AMOTL1, SUMO1, FRMD6,
RITA1, TPM3, KIR3DS1, ASB5, FNIP2, ACAA1, FBXL3, ZNF275, XPNPEP1

Set: hsa-miR-4255
Link: http://www.targetscan.org/cgi-bin/targetscan/vert_70/targetscan.cgi?mirg=hsa-miR-4255
